ICD10:I73
Homo sapiens, DISEASES (Jensen lab), knowledge channel; confidence from 1 to 5

Genes annotated directly (1):
- SCN9A (sodium voltage-gated channel alpha subunit 9): confidence 5, MedlinePlus
